Organism: Bos taurus
Source: Gene Ontology annotations
Aspect: molecular function
Evidence codes: IBA biological aspect of ancestor; IEA electronic annotation

Genes annotated directly (1):
- NRP1 (neuropilin 1): enables, IEA; IBA

Genes annotated directly: enables, IEA (4):
- FLT1 (fms related receptor tyrosine kinase 1)
- NRP2 (neuropilin 2)
- FLT4 (fms related receptor tyrosine kinase 4)
- KDR (kinase insert domain receptor)

GO term: vascular endothelial growth factor receptor activity
Combining with a vascular endothelial growth factor (VEGF) receptor ligand and transmitting the signal across the plasma membrane to initiate a change in cell activity.
Identifier: GO:0005021
Synonyms: vascular endothelial growth factor E-activated receptor activity; vascular endothelial growth factor-activated receptor activity; VEGF receptor activity; VEGF-activated receptor activity; VEGFR activity
Parent terms: is a transmembrane receptor protein tyrosine kinase activity
